# IDD1 binding targets

Organism: Arabidopsis thaliana
Source: Plant Cistrome DAP-seq (O'Malley et al. 2016)
Assay: DAP-seq on PCR-amplified, unmethylated leaf genomic DNA
Peaks: 5618
Target rule: peak summit from 1,000 bp upstream to 200 bp downstream of the gene start

Genes with a peak near their start (2106):
3xHMG-box1, 3xHMG-box2, 4CL8, 5-FCL, A/N-InvF, AAE1, AAE12, AAE15, AAP6, AAP8, AAT, AATP1, ABCA2, ABCA6, ABCB15, ABCB17, ABCC4, ABCC8, ABCG4, ABO3, ACA3, ACA8, ACHT3, ACR3, ACS2,
ACX2, ACYB-2, ADC2, ADF10, ADK1, ADR1, AGF1, AGL104, AGL44, AGL91, AGL98, AGO1, AGP10, AGP25, AGT2, AHG11, AHL19, AIF1, AIL7, AIRP2, AK-HSDH II, ALDH2B4, ALL1, ALN, ALPHA-SNAP2,
AMI1, AMP1, AMT1;3, AN, ANT, AOP3, AOX1C, APC2, APD1, APX2, ARAD1, ARFA1D, ARGAH2, ARI13, ARI16, ARLA1A, ARP5, ARPN, ArRABA1h, ASG5, ASL15, ASPGB1, AT-HF, At17.1, AT1G01320,
AT1G01500, AT1G01930, AT1G01940, AT1G02470, AT1G02740, AT1G02750, AT1G02770, AT1G02816, AT1G02890, AT1G03100, AT1G03103, AT1G03457, AT1G03660, AT1G03710, AT1G03810, AT1G04330, AT1G04500, AT1G04660, AT1G04670, AT1G04684, AT1G04700, AT1G04780, AT1G04880, AT1G06200, AT1G06210,
AT1G06580, AT1G06640, AT1G06830, AT1G06840, AT1G06980, AT1G07135, AT1G07485, AT1G07710, AT1G07730, AT1G07990, AT1G08160, AT1G08315, AT1G08590, AT1G08985, AT1G09220, AT1G09440, AT1G09520, AT1G09650, AT1G09812, AT1G09880, AT1G09890, AT1G09900, AT1G10000, AT1G10310, AT1G10657,
AT1G10750, AT1G10850, AT1G11160, AT1G11700, AT1G11710, AT1G11770, AT1G11940, AT1G12030, AT1G12070, AT1G12460, AT1G12660, AT1G12870, AT1G12890, AT1G12960, AT1G13230, AT1G13608, AT1G13930, AT1G14200, AT1G14205, AT1G14450, AT1G14910, AT1G14970, AT1G14990, AT1G15600, AT1G15940,
AT1G16080, AT1G16640, AT1G16760, AT1G16850, AT1G17030, AT1G17147, AT1G17270, AT1G17360, AT1G17500, AT1G17744, AT1G17850, AT1G18130, AT1G18320, AT1G18770, AT1G18773, AT1G19086, AT1G19330, AT1G19340, AT1G19400, AT1G19460, AT1G20310, AT1G20430, AT1G20500, AT1G20590, AT1G20600,
AT1G20760, AT1G20890, AT1G21080, AT1G21400, AT1G21580, AT1G21800, AT1G21920, AT1G22040, AT1G22065, AT1G22810, AT1G22830, AT1G22882, AT1G24130, AT1G24440, AT1G25570, AT1G26240, AT1G26490, AT1G26500, AT1G26520, AT1G26590, AT1G26620, AT1G26920, AT1G26970, AT1G27180, AT1G27190,
AT1G27420, AT1G27752, AT1G28100, AT1G28140, AT1G28510, AT1G28930, AT1G29000, AT1G29030, AT1G29040, AT1G29060, AT1G29500, AT1G29980, AT1G30200, AT1G30350, AT1G30475, AT1G30680, AT1G30755, AT1G31310, AT1G31319, AT1G31370, AT1G31530, AT1G31875, AT1G32375, AT1G33050, AT1G33110,
AT1G33590, AT1G33790, AT1G33870, AT1G34060, AT1G34350, AT1G34470, AT1G34570, AT1G35375, AT1G35560, AT1G36675, AT1G36992, AT1G37020, AT1G42440, AT1G43580, AT1G44030, AT1G44050, AT1G44770, AT1G44780, AT1G44790, AT1G45229, AT1G45231, AT1G45242, AT1G45243, AT1G45244, AT1G47330,
AT1G47370, AT1G47670, AT1G47765, AT1G47780, AT1G47885, AT1G48010, AT1G48100, AT1G48120, AT1G48170, AT1G48180, AT1G48280, AT1G48510, AT1G48530, AT1G48540, AT1G48670, AT1G49000, AT1G49245, AT1G49330, AT1G49405, AT1G49570, AT1G49940, AT1G50060, AT1G50930, AT1G51120, AT1G51355,
AT1G51570, AT1G51580, AT1G51670, AT1G52420, AT1G52615, AT1G52618, AT1G52990, AT1G53070, AT1G53340, AT1G53345, AT1G53380, AT1G53560, AT1G53860, AT1G53930, AT1G54355, AT1G54385, AT1G54410, AT1G54420, AT1G54520, AT1G54610, AT1G54720, AT1G55200, AT1G55205, AT1G55240, AT1G55680,
AT1G56145, AT1G56230, AT1G56310, AT1G56400, AT1G56418, AT1G56700, AT1G57590, AT1G57630, AT1G57730, AT1G57860, AT1G58007, AT1G58460, AT1G59630, AT1G59690, AT1G59880, AT1G59885, AT1G60240, AT1G60630, AT1G60680, AT1G60900, AT1G61105, AT1G61795, AT1G61930, AT1G62000, AT1G62370,
AT1G62420, AT1G62520, AT1G62886, AT1G63220, AT1G63240, AT1G64150, AT1G64190, AT1G64255, AT1G64310, AT1G64628, AT1G65050, AT1G65120, AT1G65830, AT1G65900, AT1G66475, AT1G66940, AT1G67310, AT1G67340, AT1G67520, AT1G67820, AT1G68185, AT1G68330, AT1G68568, AT1G69360, AT1G69790,
AT1G69840, AT1G69900, AT1G69990, AT1G70000, AT1G70020, AT1G70270, AT1G70505, AT1G70750, AT1G70900, AT1G70949, AT1G70950, AT1G71070, AT1G71080, AT1G71090, AT1G71110, AT1G71866, AT1G71970, AT1G72070, AT1G72125, AT1G72340, AT1G72720, AT1G73200, AT1G73602, AT1G73620, AT1G73930,
AT1G74070, AT1G74330, AT1G74840, AT1G74929, AT1G75370, AT1G75400, AT1G75460, AT1G76770, AT1G76800, AT1G76940, AT1G77020, AT1G77040, AT1G77145, AT1G77160, AT1G77200, AT1G77500, AT1G77520, AT1G77580, AT1G77600, AT1G77660, AT1G77780, AT1G77790, AT1G77800, AT1G77885, AT1G77890,
AT1G78230, AT1G78730, AT1G79030, AT1G79190, AT1G79600, AT1G79620, AT1G79950, AT1G80250, AT1G80360, AT1G80570, AT1G80630, AT1G80640, AT1G80750, AT1G80870, AT2G01023, AT2G01210, AT2G01220, AT2G02026, AT2G02103, AT2G02835, AT2G02840, AT2G03280, AT2G03360, AT2G03630, AT2G03913,
AT2G04360, AT2G04410, AT2G04420, AT2G04940, AT2G05260, AT2G05270, AT2G05500, AT2G05510, AT2G06420, AT2G07521, AT2G08986, AT2G09795, AT2G10440, AT2G11015, AT2G11462, AT2G12905, AT2G13450, AT2G13720, AT2G14288, AT2G14289, AT2G15780, AT2G16210, AT2G16594, AT2G17525, AT2G17630,
AT2G17710, AT2G18010, AT2G18240, AT2G18720, AT2G18721, AT2G18780, AT2G18860, AT2G18917, AT2G18969, AT2G19090, AT2G19130, AT2G19146, AT2G19240, AT2G19260, AT2G19300, AT2G19660, AT2G19780, AT2G19910, AT2G19930, AT2G19940, AT2G20720, AT2G21010, AT2G21130, AT2G21160, AT2G21237,
AT2G21380, AT2G21520, AT2G21630, AT2G21780, AT2G21990, AT2G22050, AT2G22060, AT2G22280, AT2G22426, AT2G22440, AT2G22520, AT2G22580, AT2G22620, AT2G22650, AT2G22660, AT2G22802, AT2G22820, AT2G23348, AT2G23690, AT2G23700, AT2G24240, AT2G24320, AT2G24350, AT2G24400, AT2G24440,
AT2G24617, AT2G24880, AT2G24950, AT2G25200, AT2G25220, AT2G25480, AT2G25530, AT2G25737, AT2G25890, AT2G26440, AT2G26780, AT2G27228, AT2G27800, AT2G28090, AT2G28120, AT2G28320, AT2G28690, AT2G28725, AT2G28790, AT2G29670, AT2G30230, AT2G30560, AT2G30600, AT2G30695, AT2G30740,
AT2G30766, AT2G30830, AT2G31090, AT2G31390, AT2G31550, AT2G31560, AT2G31690, AT2G31740, AT2G31920, AT2G31930, AT2G31981, AT2G32415, AT2G32520, AT2G32600, AT2G32970, AT2G33190, AT2G33200, AT2G33260, AT2G33280, AT2G33720, AT2G33730, AT2G33850, AT2G34480, AT2G35070, AT2G35155,
AT2G35170, AT2G35470, AT2G35480, AT2G35580, AT2G35585, AT2G35637, AT2G35760, AT2G35859, AT2G36290, AT2G36295, AT2G36360, AT2G36520, AT2G36560, AT2G36570, AT2G36600, AT2G37100, AT2G37120, AT2G37140, AT2G37362, AT2G37555, AT2G37670, AT2G38090, AT2G38580, AT2G38740, AT2G39390,
AT2G39400, AT2G39805, AT2G39851, AT2G39920, AT2G39950, AT2G39980, AT2G40120, AT2G40430, AT2G40620, AT2G40630, AT2G41040, AT2G41090, AT2G41475, AT2G41590, AT2G41600, AT2G41710, AT2G41730, AT2G41770, AT2G41780, AT2G41800, AT2G41890, AT2G41920, AT2G41980, AT2G41990, AT2G42110,
AT2G42365, AT2G42640, AT2G42720, AT2G42955, AT2G43200, AT2G43340, AT2G43540, AT2G43550, AT2G43640, AT2G43760, AT2G43930, AT2G43990, AT2G44060, AT2G44210, AT2G44600, AT2G44798, AT2G44830, AT2G45180, AT2G45500, AT2G45850, AT2G45930, AT2G45990, AT2G46220, AT2G46308, AT2G46550,
AT2G46662, AT2G47250, AT2G47560, AT2G47670, AT2G48020, AT2G48080, AT3G01720, AT3G01730, AT3G01930, AT3G02100, AT3G02468, AT3G02620, AT3G02640, AT3G02645, AT3G02910, AT3G03460, AT3G04130, AT3G04250, AT3G04320, AT3G04860, AT3G04920, AT3G05165, AT3G05345, AT3G05640, AT3G05830,
AT3G06145, AT3G06150, AT3G06160, AT3G06240, AT3G06270, AT3G06460, AT3G06990, AT3G07000, AT3G07090, AT3G07200, AT3G07250, AT3G07260, AT3G07340, AT3G07450, AT3G07500, AT3G07510, AT3G07570, AT3G07700, AT3G07750, AT3G07940, AT3G08030, AT3G08680, AT3G09500, AT3G10060, AT3G10120,
AT3G11280, AT3G11285, AT3G11395, AT3G11760, AT3G12180, AT3G13000, AT3G13480, AT3G13686, AT3G13800, AT3G14060, AT3G14067, AT3G14120, AT3G14140, AT3G14160, AT3G14380, AT3G14390, AT3G14395, AT3G14860, AT3G15070, AT3G15080, AT3G15160, AT3G15350, AT3G15358, AT3G15359, AT3G15410,
AT3G15570, AT3G15578, AT3G15760, AT3G16060, AT3G16510, AT3G16580, AT3G17130, AT3G17140, AT3G17150, AT3G17460, AT3G17720, AT3G17850, AT3G17890, AT3G17998, AT3G18410, AT3G18670, AT3G18815, AT3G19100, AT3G19230, AT3G19235, AT3G19240, AT3G20180, AT3G20350, AT3G20390, AT3G20490,
AT3G20555, AT3G21570, AT3G21670, AT3G21690, AT3G21810, AT3G22060, AT3G22070, AT3G22220, AT3G22240, AT3G22550, AT3G22968, AT3G22970, AT3G23460, AT3G23570, AT3G23633, AT3G24020, AT3G24460, AT3G24570, AT3G24580, AT3G24860, AT3G25011, AT3G25013, AT3G25590, AT3G25670, AT3G25700,
AT3G25960, AT3G26235, AT3G26750, AT3G27030, AT3G27150, AT3G27320, AT3G27416, AT3G27420, AT3G27480, AT3G27845, AT3G27884, AT3G28216, AT3G28220, AT3G29070, AT3G29080, AT3G29430, AT3G30200, AT3G32036, AT3G41761, AT3G41762, AT3G44400, AT3G44630, AT3G45580, AT3G45660, AT3G45680,
AT3G45900, AT3G45940, AT3G46410, AT3G46540, AT3G46616, AT3G46668, AT3G46690, AT3G46770, AT3G46810, AT3G47010, AT3G47020, AT3G47080, AT3G47150, AT3G47800, AT3G48200, AT3G48210, AT3G48440, AT3G48790, AT3G48820, AT3G49340, AT3G49550, AT3G49650, AT3G50580, AT3G50695, AT3G50800,
AT3G50880, AT3G51140, AT3G51220, AT3G51530, AT3G51540, AT3G51720, AT3G52060, AT3G52070, AT3G52285, AT3G52460, AT3G52550, AT3G52561, AT3G52660, AT3G52905, AT3G53235, AT3G53830, AT3G54250, AT3G54440, AT3G54450, AT3G54730, AT3G55240, AT3G55290, AT3G55700, AT3G55720, AT3G56200,
AT3G57340, AT3G57640, AT3G57770, AT3G57950, AT3G57980, AT3G58080, AT3G58150, AT3G58430, AT3G58800, AT3G59110, AT3G59150, AT3G59170, AT3G59200, AT3G59210, AT3G59780, AT3G59940, AT3G60286, AT3G60318, AT3G60440, AT3G60470, AT3G61180, AT3G61810, AT3G61962, AT3G62010, AT3G62260,
AT3G62510, AT3G62860, AT3G63003, AT3G63006, AT3G63020, AT3G63210, AT4G00070, AT4G00165, AT4G00315, AT4G00585, AT4G00890, AT4G00893, AT4G00895, AT4G01170, AT4G01180, AT4G01280, AT4G01310, AT4G01580, AT4G01671, AT4G02320, AT4G02370, AT4G02410, AT4G02480, AT4G03120, AT4G03140,
AT4G03230, AT4G03370, AT4G03450, AT4G04200, AT4G04630, AT4G04750, AT4G08028, AT4G08176, AT4G08250, AT4G08260, AT4G08395, AT4G08691, AT4G08960, AT4G08990, AT4G09520, AT4G09587, AT4G09950, AT4G10260, AT4G10265, AT4G10490, AT4G10790, AT4G10910, AT4G11270, AT4G11300, AT4G11310,
AT4G11355, AT4G11405, AT4G11450, AT4G11690, AT4G11845, AT4G12170, AT4G12290, AT4G12450, AT4G12617, AT4G12820, AT4G12830, AT4G12870, AT4G13160, AT4G13170, AT4G13220, AT4G13540, AT4G13800, AT4G13970, AT4G14272, AT4G14276, AT4G14290, AT4G14300, AT4G14310, AT4G14315, AT4G14420,
AT4G14530, AT4G14548, AT4G14730, AT4G14780, AT4G15080, AT4G15160, AT4G15390, AT4G15430, AT4G15475, AT4G15545, AT4G15620, AT4G16260, AT4G16444, AT4G16447, AT4G16550, AT4G16610, AT4G16770, AT4G16970, AT4G16980, AT4G17430, AT4G17440, AT4G17790, AT4G17800, AT4G18230, AT4G18422,
AT4G18680, AT4G18690, AT4G19150, AT4G19570, AT4G19670, AT4G20095, AT4G20250, AT4G20320, AT4G20420, AT4G20810, AT4G20840, AT4G21170, AT4G21460, AT4G21745, AT4G21910, AT4G21970, AT4G22214, AT4G22305, AT4G22750, AT4G22860, AT4G24110, AT4G24204, AT4G24290, AT4G25580, AT4G25845,
AT4G26060, AT4G26340, AT4G26400, AT4G26410, AT4G26470, AT4G26483, AT4G26940, AT4G26950, AT4G27130, AT4G27980, AT4G28030, AT4G28100, AT4G28180, AT4G28181, AT4G28260, AT4G28430, AT4G28790, AT4G28800, AT4G28840, AT4G29090, AT4G29100, AT4G29103, AT4G29240, AT4G29310, AT4G29610,
AT4G29780, AT4G29970, AT4G29990, AT4G30250, AT4G30880, AT4G30990, AT4G31270, AT4G31280, AT4G31290, AT4G31330, AT4G31615, AT4G31690, AT4G32110, AT4G32175, AT4G32390, AT4G32610, AT4G32920, AT4G33490, AT4G33800, AT4G33830, AT4G34320, AT4G34480, AT4G34975, AT4G35070, AT4G35240,
AT4G35263, AT4G35680, AT4G35837, AT4G35840, AT4G35980, AT4G36000, AT4G36370, AT4G36600, AT4G36610, AT4G36635, AT4G36970, AT4G37100, AT4G37240, AT4G37445, AT4G37550, AT4G37660, AT4G38810, AT4G38890, AT4G39745, AT4G39900, AT4G40080, AT5G01030, AT5G01150, AT5G01160, AT5G01200,
AT5G01250, AT5G01260, AT5G01542, AT5G01650, AT5G01720, AT5G01740, AT5G01850, AT5G02070, AT5G02080, AT5G02570, AT5G02940, AT5G02950, AT5G03060, AT5G03130, AT5G03220, AT5G03230, AT5G03560, AT5G03700, AT5G04320, AT5G04380, AT5G04920, AT5G04980, AT5G05090, AT5G05120, AT5G05130,
AT5G05180, AT5G05365, AT5G05600, AT5G05640, AT5G05657, AT5G05720, AT5G05790, AT5G05795, AT5G05840, AT5G06130, AT5G06660, AT5G06800, AT5G06970, AT5G06980, AT5G07040, AT5G07160, AT5G07340, AT5G07790, AT5G08300, AT5G08750, AT5G09445, AT5G09500, AT5G09630, AT5G10190, AT5G10290,
AT5G10340, AT5G10570, AT5G10970, AT5G11230, AT5G11350, AT5G11360, AT5G11370, AT5G11475, AT5G11650, AT5G11880, AT5G11910, AT5G11930, AT5G12000, AT5G12050, AT5G12930, AT5G12950, AT5G13360, AT5G13620, AT5G14360, AT5G14460, AT5G14470, AT5G14650, AT5G14790, AT5G14890, AT5G15040,
AT5G16030, AT5G16235, AT5G16240, AT5G16285, AT5G16286, AT5G16980, AT5G17370, AT5G17760, AT5G17795, AT5G17930, AT5G17950, AT5G18037, AT5G18040, AT5G18220, AT5G18420, AT5G18590, AT5G18760, AT5G18770, AT5G18840, AT5G18900, AT5G18990, AT5G19070, AT5G19350, AT5G19700, AT5G19729,
AT5G19730, AT5G19810, AT5G19870, AT5G19875, AT5G19920, AT5G20120, AT5G20290, AT5G20820, AT5G21080, AT5G21090, AT5G22315, AT5G22560, AT5G22720, AT5G22870, AT5G23490, AT5G23610, AT5G24390, AT5G24640, AT5G24870, AT5G25170, AT5G25230, AT5G25360, AT5G25530, AT5G25625, AT5G25630,
AT5G26617, AT5G26790, AT5G27220, AT5G27290, AT5G27300, AT5G27650, AT5G27830, AT5G28060, AT5G28150, AT5G28830, AT5G35170, AT5G35405, AT5G35560, AT5G35735, AT5G35960, AT5G36960, AT5G37010, AT5G37360, AT5G37530, AT5G37740, AT5G38030, AT5G38240, AT5G38340, AT5G38378, AT5G38550,
AT5G38565, AT5G39120, AT5G39430, AT5G39471, AT5G39640, AT5G39645, AT5G39895, AT5G40090, AT5G40100, AT5G40140, AT5G40250, AT5G40340, AT5G40540, AT5G40690, AT5G40847, AT5G40945, AT5G41050, AT5G41180, AT5G41580, AT5G41614, AT5G41675, AT5G41730, AT5G41740, AT5G41920, AT5G42010,
AT5G42290, AT5G42320, AT5G42591, AT5G42700, AT5G43175, AT5G43180, AT5G43390, AT5G43560, AT5G43740, AT5G43870, AT5G44578, AT5G44600, AT5G44680, AT5G44820, AT5G45540, AT5G45580, AT5G45700, AT5G45780, AT5G45880, AT5G46140, AT5G46300, AT5G46610, AT5G46720, AT5G46780, AT5G46871,
AT5G46900, AT5G46920, AT5G47250, AT5G47260, AT5G47660, AT5G47970, AT5G48310, AT5G48480, AT5G48657, AT5G48660, AT5G48790, AT5G48960, AT5G49100, AT5G49110, AT5G49120, AT5G49180, AT5G49215, AT5G49448, AT5G49470, AT5G49525, AT5G49540, AT5G49580, AT5G49710, AT5G49760, AT5G51195,
AT5G51340, AT5G51730, AT5G51812, AT5G51950, AT5G51960, AT5G52180, AT5G52270, AT5G52670, AT5G52700, AT5G52750, AT5G52780, AT5G52840, AT5G52850, AT5G52880, AT5G53080, AT5G53750, AT5G54400, AT5G54780, AT5G54930, AT5G55370, AT5G55450, AT5G55570, AT5G55670, AT5G55770, AT5G56350,
AT5G56369, AT5G56390, AT5G56410, AT5G57123, AT5G57210, AT5G57460, AT5G57625, AT5G57730, AT5G57785, AT5G57820, AT5G57890, AT5G58030, AT5G58110, AT5G58750, AT5G58784, AT5G59330, AT5G59960, AT5G60060, AT5G60370, AT5G60430, AT5G60470, AT5G61260, AT5G61280, AT5G61412, AT5G61670,
AT5G62440, AT5G62460, AT5G62830, AT5G63230, AT5G63350, AT5G63490, AT5G64150, AT5G64550, AT5G64552, AT5G64730, AT5G65040, AT5G65120, AT5G65305, AT5G65340, AT5G65445, AT5G65470, AT5G65960, AT5G65990, AT5G66390, AT5G66860, AT5G66910, AT5G67170, AT5G67290, AT5G67488, ATAF1,
ATDUF1, ATE1, ATG12A, ATG13, ATG18G, ATG18H, ATG8C, ATH1, ATI1, ATIM, ATL63, ATMYC1, AtPOT1b, ATPXG2, ATS3, ATSDI1, ATX1, AUG2, AUL1, B160, BAG7, BAK1, BAM1, BAM2, BAM5,
BAP1, BB, BBX15, BBX17, BBX27, BCA5, BGAL14, BGLU11, BLH6, BLH7, BPC1, BPC2, BRI1, BRL1, BSK7, BSMT1, BT4, BTI3, bZIP1, bZIP4, bZIP58, BZO1, BZS1, C/VIF2, CA2,
CAD1, CAM1, CAMS1, CARB, CBF4, CBL, CCC1, CCD8, CcdA, cdc2cAt, CDC6, CDG1, CDS4, CEP3, CEV1, CH1, CHI, CHIA, CHR17, CHR34, CHR38, CHR4, CHX12, CHX18, CID12,
CINV2, CIPK13, CIPK15, CIPK18, CIPK26, CIPK3, CIPK9, CKX6, CLC-A, CLPP4, CLV1, CMT1, CNGC13, COI1, CPK29, CPL3, CR4, CRA1, CRCK3, CRF1, CRK2, CRK3, CRR21, CRR4, CRR42,
CRS1, CRSH, CRU2, CRU3, CRY2, CSD3, CSI1, CSLA03, CSLB01, CSLB03, CTL2, CuAO1, cwINV6, CXE17, CYP51G1, CYP704A1, CYP704A2, CYP704B1, CYP705A21, CYP706A1, CYP714A2, CYP71B26, CYP71B4, CYP71B7, CYP72C1,
CYP76G1, CYP77B1, CYP78A7, CYP87A2, CYP89A2, CYP93D1, CYP94B2, CYP94B3, CYP94D1, CYP96A12, CYP96A9, CYS2, CYSC1, CYSD2, DAZ1, DBE1, DDL, DEAR3, DFO, DGK3, DIC3, DIS2, DMS3, DMT2, DNMT2,
DOT3, DPL1, DRT111, DUO1, DWA3, DXPS1, DXR, E12A11, EB1C, EBP, EBS, EC1.5, EDA39, EDR2, EDS5, EIL2, EMB1006, EMB2083, EMB2654, EMB2729, emb2731, emb2739, EMB2754, EMB3129, EMB3142,
EPR1, EPS1, ER, ERD2B, ERDL6, ERF10, ERF104, ERF15, ERF3, ERL2, ERO2, Erv1, ESE3, ETO1, EXL3, EXO70F1, EXO70H2, EXPA1, EXPA17, EXPA8, FAD8, FAO3, FAP1, FAR8, FBA4,
FEY, FH8, FLS5, FOP1, FPF1, FRO5, FRO8, FRU, FTRA2, FTSH8, FUC1, FUS9, GA20OX2, GA20OX3, GA3, GA3OX1, GA3OX2, GA3OX3, GAE6, GALS2, GALS3, GAMMA-ADAPTIN 1, GATA15, GATA19, GATA20,
GATL4, GAUT13, GBF1, GC1, GC2, GGPS1, GH9B18, GH9C3, GID1A, GID1B, GLK2, GLR2.7, GLTP2, GONST4, GOS12, GPAT2, GRF12, GRP23, GRP3S, GSNAP, GSTU16, GSTU25, GSTZ1, GUS2, GXMT1,
HAM1, HAM2, HAOX1, HAOX2, HB-12, HB18, HB30, HB40, HB6, HCC2, HCF153, HDA15, HDG3, HDG7, HDK, HEN4, HIK, HK2, HMGB6, HOL2, HSP60-2, HST, HVA22A, IAA32, IAMT1,
IAR4, IBS1, IDD1, IDD2, IDH1, INT4, INVH, IPT1, IQD1, IQD16, iqd2, IQD22, IQD24, IQD27, IQD3, iqd33, IREG2, IRT2, ISA1, ITPK4, JLO, JMJ18, JR1, KAN, KCO2,
KCS8, KICP-02, KLCR1, KLCR3, KNAT2, KNAT7, KUOX1, LAC12, LAG13, LARP6a, LARP6c, LAS1, LBD14, LBD29, LBD4, LBO1, LCR48, LCR53, LCR7, LEA18, LEA4-5, LEC2, LGT5, LHB1B2, LHW,
LIP1, LLG3, LNG2, LOG2, LOV1, LRB3, LrgB, LSD1, LSH3, LST8-2, LUG, LUP5, LURP1, MAKR4, MAMI, MAP70-5, MBD12, MBD13, MCCA, MCM2, MEE29, MEE3, MEE44, MEE69, MEE8,
MES19, MES5, MES7, MGP, MIOX1, MIR156c, MIR156g, MIR166d, MIR167d, MIR169f, MIR170, MIR172d, MIR398a, MIR404, MIR408, MIR416, MIR419, MIR447b, MKK4, MKP1, MPK14, MPK18, MPPalpha, MPS1, MSI3,
MSL10, MSL4, MSRB5, MT2A, MTO1, MYB1, MYB101, MYB21, MYB27, MYB36, MYB40, MYB48, MYB49, MYB56, MYB59, MYB66, MYB70, MYB79, MYB96, MYBC1, MYBR1, MYC2, NAC004, NAC014, NAC016,
NAC023, NAC032, NAC038, NAC047, NAC049, NAC073, NAC075, NAC077, NAC101, NAD-ME1, NADK3, NAGS1, NAK, NAKR2, NAP, NAT12, NCED9, NDA2, NDC1, NDL2, NEK1, NEK2, NET1A, NET3A, NET4A,
NET4B, NF-YA3, NF-YB11, NF-YB3, NFU2, NFU4, NHL3, NIC3, NOI, NRP1, NRPB3, NRT2.5, NTL8, NTL9, NTMC2T6.1, NTMC2T6.2, NTT1, NUDT12, NUDT17, NUDT18, NUDT2, OASB, OBP1, OCT5, OEP6,
OFP12, OMR1, OPT6, ORA47, ORP1C, ORP4B, OZF2, P4H5, P5CS2, PAB7, PAE1, PANK1, PAO1, PAP18, PAP7, PAP9, PBE1, PCR2, PDIL1-2, PE11, PEI1, PEP7, PEPR2, PER1, PERK4,
PES2, PFD6, PGL1, PGL2, PGSIP3, PHB1, Phox2, PHT1;2, PHYB, PHYD, PHYLLO, PI4K GAMMA 7, PID2, PIL2, PIL5, PIN1, PIP1;4, PIP2A, PIRL3, PKS4, PLC9, PLL1, PLPB, PLT2, PME1,
PME2, PME5, PMEPCRA, POLD4, POLGAMMA1, POLGAMMA2, PP2-A5, PP2-A8, PP2-B6, PP2-B8, PP5.2, PP7, PPa1, PPa2, PPD1, PPI1, PPR596, PRA1.A3, PRAF1, PRHA, PRK4, PROPEP6, ProT3, PSD2, PSD3,
PSK1, PUB18, PUM11, PUM2, PUM9, PUP1, PUX1, PYL2, PYL7, RAB7A, RABE1b, RABH1d, RABH1e, RAD4, RALFL30, RAP2.10, RbcX2, RCE1, RCN1, RD2, RGP1, RHA1B, RHS8, RIE1, RIP4,
RKF2, RLK, RLK4, RLP11, RLP34, RLP35, RLP48, RLP55, RLP57, RLP7, RLT2, RMA2, RNR1, RNR2A, RPI2, RPL, RPL12-C, RPL27, RPL3P, RPP27, RPS28, RPT2, RPT6A, RR10, RR18,
RS2Z33, RSH4, RSL2, RTE1, RTFL13, RTFL16, RTFL2, RTNLB3, RXF12, SAC9, SAG12, SAG29, SAL2, SAMDC, SAUR36, SCAB1, SCL1, SCL3, scpl14, SCPL19, scpl36, scpl38, scpl50, SCRL10, SD1-13,
SDP1-LIKE, SEC, SEN1, SEOR1, SESA1, SESA5, SFR2, SGB1, SGR4, SGR5, SHM1, SHN1, SIG2, SIGA, SINAT2, SIRANBP, SK13, SK18, SKP2B, sks17, SLAH2, SLP2, SLY1, SMO1-1, SNRK2-8,
SOB3, SOFL1, SOFL2, SOM, SP1L1, SPA3, SPPL5, SPR1, SRF1, SSP4, ST2A, ST4B, STP12, STP4, STP9, SULTR1;1, SUVH1, SUVH5, SUVR1, SWEET6, SYP124, TAA1, TAC1, TADA, TAFII59,
TAG1, TAS1B, TAT7, TBL10, TCP1, TCP20, TEL2, TEM1, TET10, TET3, TEX1, TIF3B1, TIFY8, TIM44-1, TLP8, TMT1, TOM22-I, TON1A, TPPH, TPR1, TPR12, TPR6, TPR9, TPS10, TRFL2,
TRFL5, TRI, TRM13, TRM25, TRM28, TRM34, TRM9, TRX-M4, TSF, TT8, TUA5, TUB8, TY1, U2.2, UBP17, UBP18, UBP26, UCC3, UCH2, UGT71C1, UGT72B3, UGT73C6, UGT74F2, UGT76D1, UGT76E1,
UGT76E11, UGT76E12, UGT84A3, UGT84A4, UGT85A1, UGT85A3, ULP1D, UMAMIT33, UMAMIT40, UMAMIT6, UMAMIT9, UNE11, UNG, UPM1, URO, UTR1, UTR2, UXS5, VAG2, VAT1, VFB1, VHA-A3, VIP2, VPS20.1, VSR1,
VTE5, WNK10, WNK2, WNK4, WOX13, WRKY11, WRKY12, WRKY19, WRKY25, WRKY33, WRKY36, WRKY4, WRKY9, XEG113, XF1, XIJ, XLG1, XPL1, XRCC2, XRCC3, XTH25, XYP2, YAB2, YAB3, ZAP1,
ZFHD1, ZIFL1, ZKT, ZML2, ZW2, ZW9

Family: C2H2
Product: C2H2-like zinc finger protein
GEO sample: GSM1925236
